GO term: mitochondrial tRNA methylation
Species: Bos taurus
Database: Gene Ontology annotations
Description: The posttranscriptional addition of methyl groups to specific residues in a mitochondrial tRNA molecule.
Identifier: GO:0070901
Parent terms: is a tRNA methylation; is a mitochondrial tRNA modification
Aspect: biological process
Evidence codes: IBA biological aspect of ancestor; IEA electronic annotation; ISS sequence or structural similarity

Genes annotated directly (3):
- TRMT10C (tRNA methyltransferase 10C, mitochondrial RNase P subunit): involved in, IEA
- TRMT5 (tRNA methyltransferase 5): involved in, ISS; IBA; IEA
- HSD17B10 (hydroxysteroid 17-beta dehydrogenase 10): involved in, IEA; ISS
